autosomal dominant nonsyndromic deafness 23
Homo sapiens, Rat Genome Database disease ontology annotations

An autosomal dominant nonsyndromic deafness that is characterized by prelingual onset with high frequency progressive hearing loss and has material basis in mutation in the SIX1 gene on chromosome 14q23.

Identifier: DOID:0110553
Synonyms: autosomal dominant deafness 23; AUTOSOMAL DOMINANT NONSYNDROMIC HEARING LOSS 23; deafness, autosomal dominant nonsyndromic sensorineural 23; DFNA23
Parent terms: is a autosomal dominant nonsyndromic deafness
Evidence codes: EXP inferred from experiment; IAGP association of genotype and phenotype

Genes annotated directly (1):
- SIX1 (SIX homeobox 1): EXP from CTD; IAGP from ClinVar; IAGP from OMIM; 9 more
